# Cytosolic cysteine transfer rnas (TRNA-C-CYS)

Organism: Drosophila melanogaster
Source: FlyBase gene groups

Cytosolic cysteine-gca transfer rnas (TRNA-C-CYS-GCA) (7):
tRNA:Cys-GCA-1-1 tRNA:Cys-GCA-1-2 tRNA:Cys-GCA-1-3 tRNA:Cys-GCA-1-4 tRNA:Cys-GCA-2-1 tRNA:Cys-GCA-3-1 tRNA:Cys-GCA-4-1

Identifier: FBgg0000397
Parent terms: subgroup of Cytosolic transfer rnas (TRNA-C)
Child terms with annotated genes: Cytosolic cysteine-gca transfer rnas (TRNA-C-CYS-GCA) (7)
